h3k27me3
Homo sapiens, Harmonizome dataset GeneRIF Biological Term Annotations

Set type: biological term
Association: gene-biological term associations from literature-supported statements describing functions of genes
Measurement: association by literature curation

Genes (30):
BMI1, BMP6, BTG3, CBX2, CDKN2A, CDYL, CTCF, EED, EZH2, GFI1B, H3-3A, H3-4, H4C16, ITGAM, KDM6A, KDM6B, MIR205, MYC, NFE2L2, OTX2, PHF1, PRKCA, PTPRR, RARB, SMAD3,
SS18, SUZ12, TAL1, TGFB1, XIST
